Organism: Danio rerio
Source: FishEnrichr library GO Biological Process 2018
Set type: genes annotated to a Gene Ontology biological process

Genes (30):
- birc5b (baculoviral IAP repeat containing 5b)
- ccnb1 (cyclin B1)
- cdca5 (cell division cycle associated 5)
- cdca8 (cell division cycle associated 8)
- cdca9 (cell division cycle associated 9)
- cenpe (centromere protein E)
- dsn1 (DSN1 component of MIS12 kinetochore complex)
- hira (histone cell cycle regulator a)
- kif18a (kinesin family member 18A)
- mis12 (MIS12 kinetochore complex component)
- naa50 (N-alpha-acetyltransferase 50, NatE catalytic subunit)
- ncapd2 (non-SMC condensin I complex, subunit D2)
- ncapd3 (non-SMC condensin II complex, subunit D3)
- ncapg (non-SMC condensin I complex, subunit G)
- ncaph (non-SMC condensin I complex, subunit H)
- nipbla (NIPBL cohesin loading factor a)
- nipblb (NIPBL cohesin loading factor b)
- nsl1 (NSL1 component of MIS12 kinetochore complex)
- nusap1 (nucleolar and spindle associated protein 1)
- pds5a (PDS5 cohesin associated factor A)
- pds5b (PDS5 cohesin associated factor B)
- phf13 (PHD finger protein 13)
- phf23a (PHD finger protein 23a)
- phf23b (PHD finger protein 23b)
- rad21a (RAD21 cohesin complex component a)
- ran (RAN, member RAS oncogene family)
- recql5 (RecQ helicase-like 5)
- smc3 (structural maintenance of chromosomes 3)
- spdl1 (spindle apparatus coiled-coil protein 1)
- tubg1 (tubulin, gamma 1)

Gene list: mitotic sister chromatid segregation (GO:0000070)
